Transcription factor: LMX1B (LIM homeobox transcription factor 1 beta)
Species: Homo sapiens
Database: ChEA3 tissue library, muscle
Content: genes co-expressed with the factor in samples of this tissue

Co-expressed genes (300):
BEND4 DMBX1 ZIC3 MYT1 HOXB9 ANKRD34B E2F2 CALCB SFTA3 BARX2 HMX1 ZIC5 NKX1-2 SCML2 RP5-862P8.2 PRSS16 BLM ZIC2 FANCD2 SYCP2L CDX2 SP9 PLAC1 HOXD13 NKX2-4
RAB6D FOXI3 CNPY1 RBM11 ARHGEF39 PAX2 CDT1 TP73 HNRNPA1 PSIP1 POLE PDX1 CDC7 MNX1 FANCI MYO3A SLITRK5 FOXB1 OLIG2 SEPTIN3 RP11-746P2.3 SLC7A3 RPS2 PARP1 CASP2
MAP7D2 ATAD5 MAGEB18 BARHL2 ZDHHC22 TESMIN TTF2 EXO1 RADX TCOF1 LBR GINS1 IRS4 NKX2-1 CKMT1B NHLH2 CDCA7 PAX9 ITPRIPL1 TICRR MRE11 SPDYC DNMT3B CARMIL3 FIRRM
NKX2-8 MYBL2 GSTM3P1 KCNK5 TUBBP5 TEX15 RRP1B RP6-24A23.6 BRCA1 DMC1 CEP135 ESPL1 NR2E1 ATP12A MCOLN3 GNG4 DHFR NCAPG2 KNTC1 HACD3 HAUS6 NUP205 KRT222 CRYGD FOXG1
GLB1L2 PCLO FOXRED2 SLAIN1 RFC5 MCM10 NMU MAPK8IP2 GRID2IP GNGT1 HMGN2 CDC25A PLCH1 ZGRF1 RAD54L PLCXD1 NDST4 DLX4 RAB11FIP4 GTPBP3 FANCA BCOR SKA1 MAD2L1 NCAPD3
SMC1A PHF6 NKX2-2 RFC3 RNF138 TROAP ONECUT2 KCTD19 DDX11 MMS22L DFFA EDARADD DTL SIMC1 CEP78 RHBDL3 HMX2 RPS4X AGGF1P2 MCM4 BRIP1 ALG6 HOXB8 TLX3 CKMT1A
TERF1 RNASEH2A USP1 PRDM13 NEMP1 RUMY4 POM121L2 RFC2 FHAD1 COL6A4P1 CTCFL ORC6 NUP210 UTF1 RAB39A GPR63 ARHGAP19 HELLS PAXIP1 VHL SPMIP8 FLT3 RP11-819M15.2 DUSP9 KLC3
DDX12P MAGEB2 CAMKV DACH1 TIMELESS CDC6 FOXC1 EN2 HOXB13 RAD51AP1 ARPIN E2F5 KLRG2 C18orf63 TMEM170A LIN28B PASK NUP155 MMD2 BEX5 CHTF18 CDK1 ERCC6L XRCC2 CHRNA7
NUP160 GLA SMC1B ASF1B RBBP4 DHRS2 ADGRV1 FOXM1 NUP62CL GOLGA8K CBY2 ARHGAP8 MCM8 RP11-22B23.1 NUSAP1 TTLL2 SNX5 MSH6 TEKT2 CCP110 H2BW1 RAB6C-AS1 TCAM1P XKR7 USP33
MCM2 ZBTB33 PAICS CSNK1E MSH5 JAKMIP2 KIF5C POU4F1 ALG10B CBX2 LARGE2 HOXD10 CENPH RHOV SPC25 GFI1 RP11-599J14.2 RPL7L1 NOL4 GTSE1 CDC45 CD19 UPF3B MTARC1 CHST9
HTR2C ALDH7A1 CCDC138 RPL4 MAP7 OXGR1 EME1 LRRC9 ZWINT BLMH NUP107 HEY1 ZNF114 WDR17 UGT8 JAKMIP1 NASP COL6A5 ESCO2 CCDC150 NCAPH E2F6P4 MIS18A EEF1G GRID2
TMED8 DIS3 CDCA5 LIG1 NTRK3 RUMY1 DNAH14 CNOT6 MTAP HNRNPA3 RBM23 GINS3 MCM3 POLA2 SH2D4B CHRFAM7A NKRF PHACTR4 NUP133 IFT56 IPO9 HOXA1 PABIR2 YWHAE SYNGR4
